Compound: trichostatin A
Species: Homo sapiens
Database: Probes & Drugs

Targets (10):
- HDAC7 (histone deacetylase 7): biochemical pActivity 5.37
- HDAC8 (histone deacetylase 8): biochemical pActivity 6.3
- HDAC1 (histone deacetylase 1): biochemical pActivity 8.07
- HDAC2 (histone deacetylase 2): biochemical pActivity 7.68
- HDAC4 (histone deacetylase 4): biochemical pActivity 5.24
- HDAC9 (histone deacetylase 9): biochemical pActivity 5.16
- HDAC11 (histone deacetylase 11): biochemical pActivity 7.77
- HDAC5 (histone deacetylase 5): biochemical pActivity 5.45
- HDAC10 (histone deacetylase 10): biochemical pActivity 7.52
- HDAC6 (histone deacetylase 6): biochemical pActivity 8.14
